# PPARG-associated congenital generalized lipodystrophy

Organism: Homo sapiens
Source: Orphanet rare diseases and associated genes

Associated genes (1):
- PPARG (peroxisome proliferator activated receptor gamma): disease-causing germline mutation(s), PMID:24980513 PMID:36806620

Identifier: ORPHA:696242
Parent terms: is a Congenital generalized lipodystrophy
